GO term: double-stranded RNA adenosine deaminase activity
Species: Homo sapiens
Database: Gene Ontology annotations
Description: Catalysis of the reaction: adenosine + H2O = inosine + NH4+, in a double-stranded RNA molecule.
Identifier: GO:0003726
Parent terms: is a deaminase activity
Aspect: molecular function
Evidence codes: EXP inferred from experiment; IBA biological aspect of ancestor; IDA direct assay; IEA electronic annotation; NAS non-traceable author statement; TAS traceable author statement

Genes annotated directly (5):
- ZBP1 (Z-DNA binding protein 1): enables, IEA
- ADAR (adenosine deaminase RNA specific): enables, IDA PMID:10836796; EXP PMID:12618436; NAS PMID:7565688; EXP PMID:7972084; 4 more
- ADAD1 (adenosine deaminase domain containing 1): enables, IBA
- ADAD2 (adenosine deaminase domain containing 2): enables, IBA
- ADARB1 (adenosine deaminase RNA specific B1): enables, IDA PMID:10836796; EXP PMID:16141067; IDA PMID:32220291; IDA PMID:8995285; 4 more

Shown not to apply (1):
- ADARB2 (adenosine deaminase RNA specific B2 (inactive)): enables, IDA PMID:10836796; IDA PMID:31552420
